# positive regulation of myotube differentiation

Organism: Homo sapiens
Source: Harmonizome dataset GO Biological Process Annotations 2025
Set type: biological process
Association: gene-biological process associations from curated gene annotations
Measurement: association by literature curation

Any process that increases the frequency, rate or extent of myotube differentiation. Myotube differentiation is the process in which a relatively unspecialized cell acquires specialized features of a myotube cell. Myotubes are multinucleated cells that are formed when proliferating myoblasts exit the cell cycle, differentiate and fuse. (Gene Ontology, GO_0010831)

Genes (8):
- MYOG (myogenin)
- PIEZO1 (piezo type mechanosensitive ion channel component 1 (Er blood group))
- ATP11A (ATPase phospholipid transporting 11A)
- MAPK14 (mitogen-activated protein kinase 14)
- SMYD1 (SET and MYND domain containing 1)
- MMP14 (matrix metallopeptidase 14)
- MAML1 (mastermind like transcriptional coactivator 1)
- RBM24 (RNA binding motif protein 24)

Link: http://amigo.geneontology.org/amigo/term/GO:0010831
